Organism: Saccharomyces cerevisiae S288C
Source: Saccharomyces Genome Database phenotype annotations

Genes whose perturbation gives this phenotype (1):
- TCB3 (Tcb3p): gain of function, classical genetics PMID:25746998

Phenotype: resistance to chemicals: increased (beta-pinene)
Parent terms: is a resistance to chemicals: increased
